ZNF503 (zinc finger protein 503)
Homo sapiens, ChEA3 tissue library, adipose

Content: genes co-expressed with the factor in samples of this tissue

Co-expressed genes (300):
ZBTB7A, ZNF865, ZDHHC8, CDC42EP1, ERF, RHBDF1, RAI1, MLLT1, MXRA8, SYDE1, ZC3H18, SF3A2, HIC1, ARHGDIA, UPF1, PKD1, PPDPF, OSBPL5, SSBP4, MED25, CHERP, WIZ, ZNF598, BTBD2, TNRC18,
LZTS2, FBRS, GNA11, ARHGEF17, B3GNT8, HNRNPA0, LTBP3, RALY, ZNF703, RAB11B, HOXC6, MTA1, PIP5K1C, CRTC1, UBALD1, RBM42, KHSRP, SCAF1, METRNL, SCAMP4, RELA, BCL9L, TICAM1, AGAP3, MAP1S,
TGFB1I1, NFIX, IDUA, TMEM259, TMEM240, HOXC4, MYPOP, RAB11FIP3, CD248, RNH1, PTBP1, NPRL3, CACTIN, ZNF444, ARSA, CENPB, UNKL, SCARF2, HOMER3, CYTH3, TOLLIP, PAK4, VASN, ZNF628, RFNG,
PHETA1, SLC75A1, RP11-958N24.1, SDF4, SETD1A, SNAPC4, ABHD17A, IRX3, ADGRA2, MAP3K10, EMD, BAHCC1, ZNF579, PXDC1, RARA, COL18A1, ULK1, MIB2, LRRC8A, SCRIB, HSPB1, HOXC5, NR1H2, TMEM184B, CTBP1,
EFEMP2, SIX5, AC138969.4, TCF3, LRFN4, GNB2, FBLN2, RTL8C, PRR12, MAFK, ZNF358, HGS, IER5L, ABCA2, LRP10, SGSH, LMF2, TELO2, DMWD, FZD8, RPLP1, TMEM121, PKN1, FAM50B, ADAMTS7,
CITED2, GAS2L1, SRC, RARG, RFX1, BICRA, TSC22D4, AKT1S1, TRIM8, ZC3H3, YJU2B, BCORL1, MEN1, H1-10, CLCN7, SELENOM, DOK4, RAB11FIP5, ZNF444P1, C1QTNF5, TMEM250, DVL1, PIGQ, TSPAN4, MRTFA,
GSC, SOD3, IRF2BP1, TMUB1, TRMT61A, CPTP, INTS1, RAVER1, MEX3D, EHD2, CSNK1G2, ID3, RUSC2, C1QTNF12, PPP6R1, RABL6, FAAP20, PCDHGA12, ADAT3, MIF, CHST14, LPCAT1, NPDC1, CTDP1, RNF208,
PFKL, CCDC9, RP11-1212A22.1, UNC93B1, C11orf24, CHMP1A, KIAA2013, CARD10, CARM1, SAMD4B, C11orf68, LAMP1, U2AF2, EPN1, POFUT2, C1orf159, NELFA, FBRSL1, REXO1, SLC67A1, PRRC2A, ZNF768, CEBPB, CUEDC1, STRN4,
GAK, A4GALT, GJC2, DPP7, DOHH, SLC38A10, ZNF213, SKI, MMP17, RCN3, INF2, CYGB, NLGN2, NCOR2, CROCC, ARFGAP1, NHLRC4, ZNF319, AXIN1, ACTN4, FLYWCH1, CLEC11A, PPM1F, PHRF1, NAGLU,
ARF1, COL16A1, TBX2, BRD1, CAPN1, LRP3, GPAA1, ADAMTS2, SLC12A9, COL6A2, CIC, CAPN15, UBE2J2, CDR2L, NDOR1, GAA, RHOT2, PLPP7, ATXN2L, PPP1R37, JOSD2, SSC5D, FN3K, CAVIN3, MOSPD3,
PKD1P6, NUP62, TRIM47, FBXL8, PLCB3, GIPC1, RP11-5A19.5, LRRC32, HDAC5, SART1, INPP5E, COL6A1, ANKRD11, PIDD1, COXFA4L2, CBX4, CSF1, FRS3, GATAD2A, HDAC10, CEP170B, ZNF296, EMILIN1, TLNRD1, HLX,
ZNRF2P1, TAX1BP3, CORO1B, ZFPM1, TGFB1, C1QTNF4, CCDC124, JUND, RP11-196G11.1, HSPB2-C11orf52, CLSTN1, HDAC7, PRSS53, CXXC1, CCR10, POLD4, TRIP6, ZYX, MED15, SYVN1, MAP1LC3A, RABEP2, BCAR1, SLC9A1, PKD1P1
